PID_INTEGRIN5_PATHWAY
Rattus norvegicus, MSigDB C2, Enrichment Map gene sets

Note: members projected from human orthologs

Genes (14):
Ccn1, Fbn1, Fn1, Itga4, Itgav, Itgb6, Itgb7, Itgb8, Madcam1, Plau, Sdc1, Tgfbr1, Vcam1, Vtn
